autosomal dominant intellectual developmental disorder 58
Homo sapiens, Alliance of Genome Resources disease annotations

An autosomal dominant intellectual developmental disorder that has material basis in heterozygous mutation in the SET gene on chromosome 9q34.

Identifier: DOID:0061032
Synonyms: Autosomal Dominant Mental Retardation 58; INTELLECTUAL DISABILITY, AUTOSOMAL DOMINANT 58; MRD58
Parent terms: is a autosomal dominant intellectual developmental disorder
Evidence codes: IAGP association of genotype and phenotype

Associated genes (1):
- SET (SET nuclear proto-oncogene): implicated, IAGP
